# oxidoreductase activity, acting on the CH-CH group of donors, NAD or NADP as acceptor

Organism: Candida parapsilosis CDC317
Source: Gene Ontology annotations
Aspect: molecular function
Evidence codes: IEA electronic annotation

Catalysis of an oxidation-reduction (redox) reaction in which a CH-CH group acts as a hydrogen or electron donor and reduces NAD or NADP.

Genes annotated directly: enables, IEA (4):
- CPAR2_206620 (uncharacterized protein)
- CPAR2_206630 (MDR family NADP-dependent oxidoreductase)
- ERG24 (delta(14)-sterol reductase)
- ERG4 (delta(24(24(1)))-sterol reductase)

Further genes annotated to more specific terms (2):
FAS1, CPAR2_106260

Identifier: GO:0016628
Parent terms: is a oxidoreductase activity, acting on the CH-CH group of donors
Child terms with annotated genes: 2,4-dienoyl-CoA reductase (NADPH) activity (1); enoyl-[acyl-carrier-protein] reductase [NAD(P)H] activity (1)
